Organism: Bos taurus
Source: Gene Ontology annotations
Aspect: cellular component
Evidence codes: IEA electronic annotation

Genes annotated directly (3):
- ASCC3 (activating signal cointegrator 1 complex subunit 3): part of, IEA
- ASCC2 (activating signal cointegrator 1 complex subunit 2): part of, IEA
- TRIP4 (thyroid hormone receptor interactor 4): part of, IEA

GO term: RQC-trigger complex
A ribosome disassembly complex which dissociates stalled ribsome subunits as part of the ribosome quality control pathway. RQT complex is composed of a RNA helicase-family protein yeast Rqt2 (human ASCC3), a ubiquitin-binding protein yeast Rqt3, (human ASCC2), and Rqt4 (human TRIP4). The human complex has an additional component protein ASCC1 and can act as a transcriptional coactivator by interacting with transcription factors such as NF-kappa B.
Identifier: GO:0180022
Synonyms: activating signal cointegrator 1 complex; ASC-1 complex; RQT complex
Parent terms: is a protein-containing complex
